Organism: Mus musculus (genes given as human orthologs)
Source: Harmonizome dataset Allen Brain Atlas Adult Mouse Brain Tissue Gene Expression Profiles
Set type: tissue
Association: gene-tissue associations by differential expression of gene across tissues
Measurement: gene expression by in situ hybridization

High expression (1095):
GAB2 ZNF787 FAR2 FGF7 RPTOR RICTOR LHPP NAT8B MANBA C1orf21 XRCC1 MAP3K14 EXTL2 PRAG1 SOX15 MLPH PRKG1 G6PD KITLG TJP2 IMPDH1 PCBP4 ELOVL2 APH1B BCAR1
CEP120 PALS2 GPR180 PCSK6 EMC7 DAP CUL3 CHML FOXK2 CNR1 CDKN1B PREX2 NAV2 ARHGAP31 CASQ2 SMAD5 CYTH3 AFF1 THRAP3 ACOT2 POLR3K SPRY3 CNTN6 GAREM2 CADM3
B3GALNT2 RIMS2 B3GNT5 PIEZO1 MRPL9 PTPRM TSPAN11 HK2 HEPACAM PALM TMEM94 PAXBP1 FAM78B THEM4 KRT27 GIPC2 HIPK2 CDC42BPA TREH SLC41A3 PDE5A PPP6R1 EN2 WFDC5 APPL2
LIN28A PAQR6 DIPK2A LRIG1 SLC9A3 BTBD3 DRG2 CEP76 MPZL1 ITPRIPL2 ARHGAP5 ACSBG1 SYNE1 PDHX SVIL PCDHAC2 ZNF445 TMEM109 SYBU TMEM64 CALHM2 NWD1 IDE MTCL1 PPDPF
GDPD1 MRGPRX4 INPP5E FOXP4 EFHB FDXR DGKZ RAD9A MEX3C ASTN2 CEP126 OPN3 MYORG CKAP4 TOMM40L HOMER3 PSPC1 GRIA4 TFF1 THAP12 UAP1L1 GPR63 PRSS57 KCNIP1 RO60
PTPN13 RNF111 PPP6R2 TBX3 DUSP10 ORAI3 METRN KCNT1 ALPK2 STRN3 RNF19B LRRC20 PPFIA1 PTPN22 PHC2 MAPKBP1 TMEM47 RAPGEFL1 HDAC8 CCL3L3 KCNN3 SFR1 PEX13 MAZ TRIL
COL18A1 LCAT SYNDIG1 IER3 SLC66A2 ST8SIA5 CEP72 DCUN1D5 HERPUD2 ABCG1 MROH9 LOC100507656 PTCHD4 VPS37D TEX261 EHD2 KCNC1 TTLL5 SLC4A4 WNK2 PTPRZ1 GPR160 PSD2 PPP1R17 ITGB1BP1
NPAS3 INTS11 CDC42EP4 CYP4F12 RRP1B PI16 ATP2A3 CLDND1 DPP6 TMEM41A HSD11B1 UBASH3B PLEKHD1 LGI4 RCOR2 PCP2 NEUROD1 LRRFIP1 ARAP2 CHERP RDH11 POGK TRPC3 ZNF777 LRRK1
MPEG1 ARHGAP26 GRID2 MCC CERK LAMTOR3 VPS13B HTR1B SLC1A6 GNG13 GPR37L1 MMP24 NTM LHX1 HOPX IER3IP1 TMBIM1 CBLL1 PIGK SNRNP200 LINGO3 ODF2 JUP ARAP1 RXYLT1
INPP4A EXPH5 EDNRB PTPRR TIMP4 STK17B PLXDC1 PITPNM1 KCNK10 SLC35C1 SEC61A1 RAG2 GSAP LXN ARFRP1 KRABD3 CRTAM SLC25A18 NEXN GIT2 ZDHHC14 RMDN3 ERICH6 CTHRC1 RAB43
PKP3 RBL2 CHN2 FOXF2 HAUS5 PAGR1 VMAC PRDM16 ASRGL1 UQCR10 RELN TCP11X2 FOXO3 ABLIM1 GALNT13 SMG1 ERC1 SNRK NEUROD2 SYTL3 PAPPA2 TNC TLNRD1 MYBPC3 CXCL14
CASQ1 NTN1 SFXN5 HBEGF HES3 THOC2 DGCR2 ARFGAP1 SRD5A3 PMM2 DGKD LRP8 ACKR1 NYAP2 ROBO3 SUZ12 SLC7A8 LGR4 KCNA6 SEPTIN2 MTSS1 SLC9A5 BRPF1 CORO2B PCED1A
PHACTR4 ZNF219 PFKFB4 FAM107B CDON RGS8 SLC35E4 PDP2 ANO6 JMJD1C MGAT2 MPP3 CAMKK2 CEP295NL GDF10 RPS6KA1 RAF1 ZBTB44 SMOX TACR2 KCTD2 ABCD3 SLC6A1 MYOD1 CALB2
GLI1 DAO MAN2A2 TMEM201 SPTB SLC35D1 NR1I2 PEPD FMOD SCRN1 SYT12 ARRB1 GTPBP10 FNIP2 PIM1 ZC3H7B CHD7 TRIM29 OPTC SRI TMEM260 GRIK2 PTPRA DPF3 TRIM10
RADIL PLPP6 SETD4 EEF1AKMT1 LRCH1 SLC25A40 WIZ ZNF616 COXFA4L2 SPECC1 ZNF775 KMT2A TMEM89 LALBA COX17 LURAP1 DCK HIF3A FAM107A AKT2 MTCH2 COL5A1 NEK2 HECTD4 SLC1A3
THSD7A KIT PLP2 PPM1B FGD3 ERRFI1 CDK5RAP2 CNTLN TLE3 RFX4 TST ST3GAL2 ZIC1 UBL7 IGLON5 ETV1 SLC22A4 CNBP ASPH CBLN3 SMARCD2 EXOC6B OPRD1 MRTFB MYBPC1
RGL3 POLR3GL RMND5A ST8SIA2 FZD1 SAT1 ZNF385A CBLN1 ADAM11 TMEM132A NUMB PPARGC1B MLLT6 RPRD1B DEGS1 RNF43 DIPK1B SIX2 GSKIP LIPN HCN4 CCDC71L FAAP100 CDH22 PLA2G2F
DUSP5 SELENOS DNM3 IGFBP5 GRIN2C ZNF799 UBE2L3 VGLL3 CCDC28B PHACTR3 HEATR5A PSCA BIRC2 PRMT2IP ATP1B2 TRIM3 NREP RNF112 ZBTB46 RAB5IF DIDO1 PDE9A PDCL BTBD1 KCNIP4
HTRA1 TSPAN15 CCDC137 CALU TOLLIP MPIG6B MEGF10 HPCAL1 GPR137C TMX3 C18orf32 DNAJC3 ITCH MRPL49 C14orf93 DBNDD2 ZNF175 PLEKHO2 ATN1 POLE4 MAX PTAR1 STAC KHSRP IFTAP
RDM1 GNA13 KHNYN DOCK11 CDH18 GLDC JRKL A2M LIN7A ELAVL3 IL16 CRYGB THEMIS CFL1 SHANK3 PCGF2 KNDC1 ZP1 ZNF32 QRSL1 PHF3 PHF5A FCGR1A PPP1R16B TREML1
WSCD2 PCDHGA8 ZFPM2 TSPAN9 SERF2 UNC13D POLR1B TIPE2 GPD1 NHERF1 THOC7 SLC20A2 SAPCD2 ANXA6 NLRP10 LY75 ZBTB37 RAB34 ZMIZ1 SHISA6 CARD6 INPP5A MIA3 SAXO5 ROCK1
CRHR1 DOCK9 LSMEM1 COMMD2 UPK2 PRPF38B PARP6 LAPTM4B HMGCL IPO5 UNK ALS2 MTUS1 SRGAP2 EDEM3 MRPL53 DIRAS2 FAM20A MNAT1 H1-0 GRM4 ARHGAP20 MIER1 EBF1 DARS1
ZNF687 ARHGEF37 RUNDC3B CRKL MMP25 SKI PLCH2 PELP1 PTPN9 ZRANB1 GPC6 ACTL7B LUZP2 PAN2 NEURL1 SPHKAP CHGB KRT76 STRIP2 DCAF6 FABP2 RIMS1 EML5 NEK8 GPR15
PTPRC SPSB1 PSEN2 TBKBP1 WNT3 VIM IK ATL2 LYPD5 INPP5J GNAQ FOSL1 BMPR1A NHSL1 RAB21 MYO10 MRPS25 PCDHGB4 VPS36 PNPLA3 PCDHGA2 P2RX4 AGTRAP IFNGR2 AIFM3
H4C16 PATJ SNED1 AUTS2 BTG1 ADPRHL1 TBC1D22B BCAR3 PIGS SCFD1 PCDHGC3 PPTC7 CELF4 SELENON UBN2 PIK3CA CBFA2T3 DNAL4 FRS2 TERF2 ATXN7 DDIT3 MS4A1 RNH1 TOM1L1
CCNT2 NRG2 BDKRB1 BZW2 AP1AR SEMA7A GRM1 TMEM135 PXN CNPPD1 PHF2 SCN2B RYR1 PCDHAC1 CDH15 OR1L8 COL27A1 SULT6B1 FAM117A CFAP300 GBF1 INPP1 PIK3R3 PDX1 PROP1
TPST2 SMC3 CDC42EP1 RPS6KB2 PROK2 TMEM145 CD37 EPPIN-WFDC6 CSDC2 GPRC5C ECE1 ATXN7L1 ZFAND4 STAP2 PWWP2A PXK RALY PIGC AKT1S1 ELOVL4 GOLGA7B MYADML2 ZIC4 TEP1 SERINC2
PPT2 GOPC ARK2N SESTD1 PIGG CACNG7 USP28 ELOVL6 FAAP24 SMC1A ABHD3 DUS3L CXXC5 C1QTNF12 PCDHGA1 BICDL1 ARHGEF26 GFOD1 MAST1 LCORL SRRT MFSD12 DKK4 RASA3 HNRNPLL
NSL1 MRPL16 TEX2 PCDHGA3 TMEM170A PCDHGA9 ICMT ANKRD53 PYCR1 NUMA1 NCK1 RAB3D COLEC10 VSIG10 NFIC ITGA3 LATS2 IFT140 SPOP PUM2 ADGRG6 DVL2 PAX2 PLA2G7 RPRD2
DPY19L3 CATSPER1 RAB5B RELA PCDHGA5 PLA2G2E FRRS1L SAMD8 DESI1 LOC100505767 FANCC CCDC88A ZFC3H1 ZNF710 HNRNPL CD70 ITFG2 SLC7A10 HCN1 KLF3 PCDHGB6 ADAMTS4 RGMA HUNK TTLL3
COMMD7 CREG1 ADAMTSL1 SNAPC3 PHF8 PAX6 PRX CELSR1 TXLNB MFAP3L PLXDC2 INCENP TIGD5 WHRN ZNF717 DENND4C RUSC1 ZFP36L1 INSM2 INTS12 MYEF2 VWCE ZNF142 DTX1 MESP2
SAYSD1 LMNB2 CA4 GDF11 NHLRC3 CDK17 GFM2 AASDH SRSF9 RORA HOXD1 TRIOBP CNOT4 GOLIM4 ZNF583 CENPN TTLL4 ANK3 SCNN1B CAPN10 ZIC2 AQP4 SAP130 ZNF780B CENPO
MARCHF4 TOB2 CNKSR3 ARHGAP33 CD300A WDR20 GAPT RHOBTB3 PRR29 TESC PPM1D PLPBP CCDC90B GOLPH3 HEY2 INPP5B CDIN1 KATNB1 TM6SF1 HYLS1 MTMR4 CIB1 CCNK MUTYH HYKK
OSBPL2 RIMS3 CLDN5 SEPTIN1 FOXK1 TFCP2L1 ZNF266 ORAI2 AIG1 CLEC16A SCNM1 TUBB3 SRGAP1 DMRTC2 COPB2 MDK PCDHGA4 ZNF346 NUDT13 VAPA KIF13A SYNE2 HERC3 AMELY BOC
PCDHGB2 SLC16A11 KCNG4 AMT NCOA1 RHOD RHOU DYNLT1 SYCP1 SLCO5A1 HIPK3 DEF8 KY DVL3 SON LHX5 POU2F1 PTPN2 SRL MLLT1 LPO MSI1 ZIC5 TSPAN31 RHBDL3
INTS6 YIPF3 DACH1 CNNM1 KCNK13 PTPRB ID2 CYP26B1 SVEP1 CAMK2B VPS9D1 MARS2 KDM5C RNF182 TMEM204 PCDHB8 SH2B1 PVALB CCNI CCDC92 TYRP1 MOB4 PCDHGB7 BHLHA9 TMEM80
ZMAT3 PCDHGA7 SEL1L3 ZNF473 LRRC58 RPH3A MNT GJD4 GAL3ST3 B4GALT5 WNT7A TFAP2E NKAIN4 PRM3 CEP85 ECM2 CABLES1 TLCD3B CA8 LYPD4 TSPAN8 NT5M SNAI2 GALE CLMN
EXOSC1 PES1 ANKRD40 DIPK1C PRDX6 CKMT2 SEMA3A SRRM4 MICB GFY ATF5 NOBOX CAPN15 POU4F2 ZNF521 VLDLR UBE2G1 UGGT2 OTUD4 NLRC3 MGAT5 CTBP2 BMS1 YPEL2 PHTF2
CHD8 PPP2R5B PIGT TMEM243 NFE2L3 USP6NL SH2B2 PRIMPOL ZBTB7B TAF1C DNER LFNG MLXIP TMEM179B RASEF SUOX MRPL3 TATDN3 PCDHGB1 YIF1B MIPOL1 USP18 ATF7IP ZNF526 RTEL1
IBSP INSYN1 ITGA6 SLC2A1 RABEP1 AMER3 CD248 ZNF12 HNRNPM SLC12A8 AGFG2 MAP3K12 TMF1 COQ3 KPNA4 CLN6 GRAMD2B ZBTB22 UBTF HK3 SOBP MERTK USP43 SH3GL2 PPP4R4
DNMT1 RP2 MIEF1 PABPC1L SALL2 PRCC GBP2 TFAP2B NPR1 NCOR1 SIL1 SLC6A6 RNFT2 PRSS27 TNRC18 VPS33A MOS VPS26B SPIRE1 RAB33B IGF1R HTRA3 PDE1C GNG5 BANF1
STEAP2 COL5A3 GRID2IP CD200R1L ARMH4 ATP13A3 OPA3 SNX19 TUBGCP4 HNRNPU C16orf95 FCN1 SUN1 KYAT1 CKAP5 SHBG TCOF1 NCAPD3 RHOT1 STK36 PLEKHO1 PHACTR2 VASN PATL1 AATF
PREX1 ADCY1 BRD10 SLC46A1 IFT57 NETO2 GLIPR1L2 PHKG1 CNDP2 SIN3A SYVN1 PADI2 IFI44L CST8 RPP25L PKD2L2 KANK2 ZNF3 C1orf198 CACNG5 C20orf173 DNAJB14 LIMS2 CDKN1A CACFD1
CLDN18 AP1S2 CACNA1G NUP153 SLC25A46 S100A3 FBXL3 PLXNB2 INSM1 EPB41L1 VPS18 ROR2 SACK1D NKAIN1 GM2A DPP10 FURIN TM2D2 RBM20 PRSS22

Low expression (957):
LAPTM5, CALCRL, FLT3LG, HOMER2, HOXA4, FABP3, NANS, SNX8, CORO2A, EFL1, DHX30, NECAB2, PCDHA7, C11orf97, KISS1R, LIPT1, FDFT1, LTO1, ARHGDIA, IL20RB, TLE1, MTIF2, RALGPS2, TTC29, DNAJC13,
RNF138, SPATA24, B3GALNT1, GIMAP8, ATG16L2, NECTIN3, CDKN2C, WDR47, GALR1, ARPC5, HTR2A, ZNF474, ADRB1, ARPC1B, SLCO1A2, PTP4A2, F2RL2, PCYOX1, FABP5, CMSS1, ENTPD5, LANCL2, PPP2CB, GPR176, PAFAH2,
MYL6B, TOR1AIP1, ARHGDIG, CATSPERZ, PAK3, PCGF6, TYW2, MORN3, SNAPC5, KLHL21, MATCAP2, GABRR1, ATL1, TSEN34, MS4A6A, MYOCD, CYP8B1, SSBP4, BSCL2, PPFIA3, CSTF2, OR8H1, CD3E, SPACA4, SAP18,
SOSTDC1, ATG4A, CAMSAP1, TERF1, CLDN1, BTLA, NRP2, DRC3, BRCA2, EVI2B, MINAR2, ZNF106, C5, RAB27B, RBM19, NEK7, TSLIG3C, PRKAR1B, ARPC1A, RPS25, ITGA2B, WNT11, SWI5, BCKDK, CTNNBIP1,
MEST, PRC1, GABRG3, FSCN2, TANGO2, SART1, RCC1, SLC1A1, CAPS2, LNX1, LDAF1, TXNDC5, SNAPC1, PLA2G6, BEND5, NSG2, GABRB1, PRICKLE2, KHDRBS3, TMEM72, RPS21, NOL3, UGT1A3, ZNF524, VPS54,
KHK, MSLN, TRPC5, ZNF366, DNAJC8, ACAA2, PPP1R12A, CEP170B, OOEP, CSNK1G2, THOC3, EXOSC2, ITGA10, CFAP418, ENAH, PHKA2, PITHD1, ADCK1, SMURF1, RPS28, BBOX1, CDH8, DUSP26, FBXO22, SYN1,
CDC14A, BMAL2, TOMM20, KISS1, CLRN3, PDC, SSH3, GAL, RGS4, PSMA7, CYP51A1, DKK3, RABGAP1L, WDSUB1, EEIG1, LEPROT, SLC22A17, RAB9A, GJB4, IL1B, APLP1, DACT2, MACIR, PDE4A, URGCP,
FTSJ3, ASPHD2, APC, CFAP141, CHEK1, SEC24D, ADGRG2, GINS3, PARD3, ACTL6B, ATP6V0C, QTRT1, UCHL1, MC4R, EID3, FAM120A, CACNB1, NUDT1, SLC6A7, DEDD, DRC1, RPL5, HGF, MTF2, OCRL,
GPR61, ADAMTS8, PCGF5, MTAP, DBNL, ALG14, PGM2, FOXF1, WDR12, GPR45, TUBA1B, ARHGAP19, PAOX, EIPR1, FLJ22184, CLCF1, ARMC6, FAR1, ARF5, TP53RK, LIME1, CREBRF, ADAM33, TMEM87A, FADS3,
CDC14B, N4BP2L1, RPL35A, CFAP68, GNB2, VILL, VSNL1, PFN2, C10orf62, ZBED5, TMEM179, HEATR1, FOXJ3, SNCA, L2HGDH, PCNA, THBS3, NDUFB9, FDPS, SCARB2, CEP63, ZDHHC20, DYNLL1, ASPDH, RABEPK,
ASCL2, OR2T6, LRRC55, DPM3, NECAB1, TBC1D14, ASH1L, RAB44, TCEA2, RIOK3, STMN1, FBF1, DUSP19, PARP9, VWA3A, METTL27, PRPF40B, SLC13A1, KCNV2, CA3, NMT2, PTPN11, AMFR, ADD1, VWA5A,
SEC61A2, DLG3, GPX6, TXNDC9, CD1D, SLC31A1, L3HYPDH, HPRT1, LRIT2, RIMBP2, MARCKSL1, TCEAL9, KCNT2, DNAJB9, MTMR6, ASCC2, KLKB1, ANKRD46, KCNH6, PIP4K2A, PECR, LEF1, ANKRD10, HNMT, ACADSB,
PLD3, MRM2, HDAC3, RPS23, ADCK5, CSNK1E, CCDC184, CD2BP2, ATP1B4, DENND4A, PDLIM7, NETO1, PEX12, POLD1, VAMP4, NVL, FUCA2, ENTPD6, CAB39L, USP11, HGFAC, YIPF7, TNNI1, HSD17B13, GALNT16,
TMEM107, COG2, C14orf180, MAGEB16, ZBTB34, CDRT4, ABHD17C, TOR1AIP2, HNF4A, TFPI2, CNTN1, POLR1H, RPS19, MMACHC, STRIP1, MAP2K3, GNG2, GALNS, CA1, TNPO3, HK1, GPC1, NSUN2, CAPN7, PRPSAP1,
TRAPPC6B, ANGEL2, MYBBP1A, IGSF6, LRP3, PDE1A, CDO1, MEMO1, ALDH1B1, NRSN1, AP2M1, STXBP6, SETDB2, CYB561D1, IL18BP, CNOT1, SLC17A8, PARVG, ZNF655, IL27RA, DDI2, HSP90AB1, WDR4, HINT2, INTS10,
TUBB2A, KTI12, RBM6, NDUFS6, ECSCR, RPL23, BTRC, ERBB4, CHRM3, UBE2E3, NTPCR, CRTAC1, MVK, GSTM3, CPSF4, PATZ1, RIC8A, MNS1, RASSF7, BPIFB1, THRA, OR4C45, GGA2, NXF1, CDK9,
TAS2R60, AGBL4, HS6ST3, PPIA, TMEM125, POC1A, TASP1, DSG2, CCDC32, KCNK9, DDX39A, DDX42, RALYL, HERC2, AFF3, ALDH3A1, FBXO16, MACC1, REXO2, BEND7, KLHL5, RGS11, BAG2, NOL12, MYCBP2,
ZNF410, PPP1R9A, LMNA, LAMP5, RPS6KA4, RNF10, CNNM3, GALNTL6, EGF, PTPRN, BMPR2, NFX1, KASH5, SHOC2, ADGRA3, TP53INP1, GET3, RHOB, CEP250, GABRA3, MYL6, SLC35B3, TEX10, SAMD5, CLCN5,
LTA4H, PKN1, TBC1D24, AFG1L, RAD54L, PALMD, SLC35F2, CORO1C, GABRB3, NT5C3B, ZNF488, USP1, PFKL, KIAA1328, FOXM1, TCTN3, POT1, LMO7, LINS1, TMEM175, PGLYRP3, IL27, CAMKK1, GLIS2, EZH1,
MED14, ROBO1, SIDT1, NLE1, ASB15, TTC3, ACRBP, GRPR, F8, FNDC3A, GNL1, CCDC81, MIA, YLPM1, VTA1, TRAF3, CRYZL1, SPEG, TDRD7, S100PBP, NDFIP2, TEKT1, ATG7, ADD2, SLC15A4,
ANKRD17, CD79B, NRP1, POMGNT2, PPM1E, BNIP3L, MAK, PARD6B, HOOK2, GNE, MYH11, CHKA, ROGDI, COX7A2L, SPATA16, COX7A2, SPG11, NIPAL3, MAGI3, DNAI4, FANCE, FBXW2, SNTG1, CDC42EP2, VKORC1L1,
SLC6A16, ERBB3, SYNGR3, CFAP77, RERG, VN1R4, PRKCI, BNC1, ZNF416, SLF1, MCTP1, IDH3A, SEMA5A, ZFYVE19, XPO7, CNN1, NCS1, MEGF8, F11R, WDR1, TFPT, RIOK2, IL1A, MFSD6, FSCN1,
PTGR2, MEIG1, GPRASP1, CYP3A5, TRPC6, FADS1, RPS16, TK1, HMCES, POU2F2, FAM227B, SNRNP27, CBX5, OSCP1, BCL2L2, TCEAL6, TAF9, ARL5A, ANO4, PNMT, TGFBR2, MRNIP, NME3, ZFP64, FBXL2,
ZC3H14, KCTD4, TSPYL5, VPS11, PLGRKT, PABPC1, ALDH3B1, FAM171B, FBXO32, NUDCD3, PEX3, CARTPT, EPHA3, CACNA1B, DPP4, LGALS8, ZNRF2, DNAJC24, CNMD, LGALS12, TRRAP, BBS7, MAP3K11, NTS, IDS,
CDA, KLHDC8B, TXNRD2, NEO1, LMBR1, TMEM176A, TRO, ARHGAP4, OLFM2, CMTR1, ERAP1, XPR1, PRPF38A, EMCN, C1QTNF6, AKAP3, DNTTIP1, RNF151, PCDH11X, DNAJB8, KIF11, MTX2, RTN3, TBC1D10B, SRP14,
NEK5, RAB3B, MUSK, AURKC, CLVS2, RNF38, KGD4, KCNA5, NUDT15, DDHD1, CARMIL3, RPL7A, BAHCC1, TIPIN, MVD, C18ORF21, PIM2, FAM174C, YWHAB, PTPRU, AVPI1, N4BP2L2, SCOC, ANKRD28, PLEK,
VPS35, RPL8, SPATA31F1, OPRM1, MAP1S, SLIT3, UBE2Q1, HCAR1, ZNF189, CRK, CCNA2, ENTREP1, DEPTOR, DOCK2, NMT1, NUDC, STARD3NL, LRRC45, OR7C1, TFCP2, CCNH, XXYLT1, THAP4, SLIT2, NKAPD1,
RFK, INMT, TRMT6, TNFRSF19, MRPS5, AMPD3, DOP1A, ACBD7, DYNLT4, SLC25A11, AP2S1, AK5, EEF1A1, ENTPD1, MIGA1, DMTN, DHRS1, CREBZF, ATMIN, TIMM8B, VPS53, FECH, PDLIM1, ATP8B2, TRPC4AP,
GLIS1, PLAAT5, ALOX15, COL4A3, TGFB1I1, ZNF773, FAM50A, SLX4, NEIL2, AP1S1, RPS15, UVRAG, GFI1, KARS1, ATG5, SNCAIP, PNMA2, S100A10, PGRMC1, ZBTB21, JMY, TRAK2, IL21, LSM14A, CRH,
NUDT16, GPR68, HSPA4, OBI1, PRDM9, FIMP1, ASB10, UCKL1, HCRTR2, EXOSC6, SMIM3, SSBP2, TRAPPC2L, PTPN6, TMEM53, DOK5, MB, CD80, RBM14, PLAC8, EMX2, FAM3C, SMNDC1, EHF, ZNF502,
GRHL1, PAM, CCDC181, KANSL2, RALBP1, GTF3C5, TCAF1, CACNA1H, CR2, EEF1E1, COA3, FAM120C, UNC5A, CCDC25, SGSM1, GAN, TDRD6, VIT, PALS1, EMC9, WDR41, POC1B, CHIC2, IMP3, NADSYN1,
ARFIP2, GCLC, RPF2, TRMT5, DUS1L, IL6R, P2RY12, ATP2B4, CHID1, PAF1, MTERF2, BID, BHMT2, EPHB6, NAPB, DRD3, GALK1, CCDC54, CYB5B, AURKA, STX17, VPS28, SH3BP5L, WNT8A, SPATS2,
MLLT11, SLC25A51, GPRASP3, CFAP298, KIF2A, RPL27A, ZNF76, THUMPD1, CCL4, FDX1, MCF2, TSPAN3, CD209, CAMTA1, GADL1, ERLIN1, HRAS, MSL3, TPPP, PPCDC, SIPA1L2, MRGPRD, ACTB, SNTG2, FAM241B,
TNFAIP6, MRTO4, DPCD, SLC4A3, HYAL3, ARFGEF2, RNASEH2C, ACACB, SQSTM1, CERS5, GCNT2, MATN4, SLC16A5, SREBF2, SLC25A10, SPIN1, CLSPN, SERPINI2, KIAA0319, MATK, KDM4B, SOD1, ENKUR, MAGT1, CSMD3,
RAG1, SLC8A1, FIG4, NFRKB, EIF3I, PRMT1, USP22, STX1A, FLVCR2, PRKCA, RPL6, L3MBTL1, DMXL2, TUT1, SUMO1, CLTA, TENT5A, MSMO1, OR4K5, FMO5, EP400, CCS, KLHDC8A, PIGL, LRRC46,
PAFAH1B2, ZC3H8, MAN2B1, ITGB2, DAP3, ATP6V1A, PLEKHA1, PPP6C, CCL21, RESP18, PSMB5, IRX3, EIF4A1, ERH, GNRH1, SYNE4, FASTKD5, SSR2, ASAH1, DHX57, PPIP5K2, SLC22A1, TREX1, CSPG5, RHBDD2,
SYNJ2BP, RRP7A, PRELID1, RBSN, LMBRD1, BHLHA15, CAMK1D, BMP3, UBL4B, RUFY2, EFHD2, ARR3, CHP1, ZMYND8, THRB, AMPD2, BCS1L, AMDHD2, ZSWIM6, INSYN2A, ATXN7L3B, MORN4, DCXR, HAUS1, VGF,
CPA4, RAPSN, TMC6, DTX3, FHL5, INTS3, BAMBI, RALA, EPO, EPM2AIP1, ASXL3, TRPC4, DNTT, PPARA, SH3GL3, PLSCR3, MRPS18B, PLBD1, RIOX2, KDM5A, CMAS, KCNMB3, BCL2L12, GPC4, RBCK1,
TIMM50, CANX, CBR1, PPFIA2, DENR, ZCCHC9, PPWD1

Gene list: Culmen
